Organism: Rattus norvegicus
Source: Rat Genome Database disease ontology annotations
Further genes annotated only to more specific terms: 425
Evidence codes: IDA direct assay; IEP expression pattern; ISO sequence orthology

Genes annotated directly (33):
- Grin2b (glutamate ionotropic receptor NMDA type subunit 2B): ISO from ClinVar PMID:25741868
- L2hgdh (L-2-hydroxyglutarate dehydrogenase): ISO from ClinVar PMID:16134148
- Htra1 (HtrA serine peptidase 1): ISO from ClinVar PMID:25741868
- Bdnf (brain-derived neurotrophic factor): treatment, IEP PMID:24322053
- Tcn2 (transcobalamin 2): ISO from CTD PMID:15753437
- Dars2 (aspartyl-tRNA synthetase 2 (mitochondrial)): ISO from ClinVar PMID:25741868
- Rps6ka3 (ribosomal protein S6 kinase A3): ISO from ClinVar
- Eif2b1 (eukaryotic translation initiation factor 2B subunit alpha): ISO from ClinVar PMID:25741868
- Eif2b2 (eukaryotic translation initiation factor 2B subunit beta): ISO from ClinVar PMID:11704758
- Scn8a (sodium voltage-gated channel alpha subunit 8): ISO from ClinVar PMID:25741868
- Snf8 (SNF8 subunit of ESCRT-II): ISO from ClinVar
- Tbck (TBC1 domain containing kinase): ISO from ClinVar PMID:25741868
- Col4a1 (collagen type IV alpha 1 chain): ISO from ClinVar; ISO from CTD PMID:20385946
- Lamb1 (laminin subunit beta 1): ISO from ClinVar PMID:25741868
- Mthfr (methylenetetrahydrofolate reductase): ISO from CTD PMID:15753437; ISO from ClinVar PMID:25741868
- Eif2ak2 (eukaryotic translation initiation factor 2-alpha kinase 2): ISO from ClinVar PMID:25741868
- Scp2 (sterol carrier protein 2): ISO from CTD PMID:16685654
- Fnip2 (folliculin interacting protein 2): ISO from OMIA PMID:20973788
- Aldh7a1 (aldehyde dehydrogenase 7 family, member A1): ISO from ClinVar PMID:25741868
- Eif2b3 (eukaryotic translation initiation factor 2B subunit gamma): ISO from ClinVar PMID:11835386; ISO from ClinVar PMID:22312164
- Tpp1 (tripeptidyl peptidase 1): ISO from ClinVar PMID:11339651
- Aars1 (alanyl-tRNA synthetase 1): ISO from ClinVar PMID:25741868
- Eif2b4 (eukaryotic translation initiation factor 2B subunit delta): ISO from ClinVar PMID:15054402
- Mtr (5-methyltetrahydrofolate-homocysteine methyltransferase): ISO from CTD PMID:15753437
- Clcn2 (chloride voltage-gated channel 2): ISO from ClinVar PMID:23707145
- Polr3b (RNA polymerase III subunit B): ISO from ClinVar PMID:22036172
- Dpyd (dihydropyrimidine dehydrogenase): ISO from CTD PMID:11148247
- Spp1 (secreted phosphoprotein 1): ISO from CTD PMID:11868353
- Csf1r (colony stimulating factor 1 receptor): ISO from CTD PMID:22197934; ISO from ClinVar PMID:22197934
- Rhoa (ras homolog family member A): ISO from CTD PMID:31570889
- Cdkn1b (cyclin-dependent kinase inhibitor 1B): treatment, IDA PMID:24322053
- Maneal (mannosidase, endo-alpha-like): ISO from ClinVar
- Eif2b5 (eukaryotic translation initiation factor 2B subunit epsilon): ISO from ClinVar PMID:11704758

Disease: Leukoencephalopathies
Any of various diseases affecting the white matter of the central nervous system.
Identifier: DOID:9002704
Synonyms: CACH syndrome; CACH VWM syndrome; Childhood Ataxia with Diffuse Central Nervous System Hypomyelination; Hypomyelination of the central nervous system; Leukoencephalopathy; Myelinosis Centralis Diffusa
Parent terms: is a brain disease
Child terms with annotated genes: spastic ataxia 3 (2); leukoencephalopathy with vanishing white matter (7); autosomal recessive cerebral arteriopathy with subcortical infarcts and leukoencephalopathy 1 (1); autosomal recessive cerebral arteriopathy with subcortical infarcts and leukoencephalopathy 2 (1); progressive leukoencephalopathy with ovarian failure (1); intellectual disability and myopathy syndrome (1); episodic mitochondrial myopathy with optic atrophy and reversible leukoencephalopathy (1); neurodevelopmental disorder with ataxic gait, absent speech, and decreased cortical white matter (1); adult-onset leukoencephalopathy with axonal spheroids and pigmented glia (2); RNASET2-deficient cystic leukoencephalopathy (1); inclusion body myopathy and brain white matter abnormalities (1); brain small vessel disease 1 (2); combined oxidative phosphorylation deficiency 12 (1); progressive multifocal leukoencephalopathy (1); vascular dementia (68); X-linked Spondyloepimetaphyseal Dysplasia with Hypomyelinating Leukodystrophy (1); LEUKOENCEPHALOPATHY, PROGRESSIVE, INFANTILE-ONSET, WITH OR WITHOUT DEAFNESS (1); Acute Reversible Leukoencephalopathy with Increased Urinary Alpha-ketoglutarate (1); Posterior Leukoencephalopathy Syndrome (1); Pontine Microangiopathy and Leukoencephalopathy, Autosomal Dominant (2); Cerebroretinal Microangiopathy with Calcifications and Cysts (3); LEUKOENCEPHALOPATHY, DEVELOPMENTAL DELAY, AND EPISODIC NEUROLOGIC REGRESSION SYNDROME (1); Labrune Syndrome (1); Leukoencephalopathy with Dystonia and Motor Neuropathy (1); DEAFNESS, CONGENITAL, AND ADULT-ONSET PROGRESSIVE LEUKOENCEPHALOPATHY (1); Neurodevelopmental Disorder with Progressive Spasticity and Brain White Matter Abnormalities (2); Ribose 5-Phosphate Isomerase Deficiency (1); Hypomyelination with Brainstem and Spinal Cord Involvement and Leg Spasticity (1); Leukoencephalopathy, Motor Delay, Spasticity, and Dysarthria Syndrome (1); Early-Onset Progressive Encephalopathy with Brain Edema and/or Leukoencephalopathy (2); Demyelinating Autoimmune Diseases, CNS (304); Leukoencephalopathy with Brainstem and Spinal Cord Involvement and Lactate Elevation (1); Hereditary Central Nervous System Demyelinating Diseases (55); Hereditary Diffuse Leukoencephalopathy with Spheroids 2 (1); Leukoencephalopathy with Ataxia (1); LEUKOENCEPHALOPATHY, PORPHYRIA-RELATED (1)
